Pathway: Synthesis of Ketone Bodies
Species: Rattus norvegicus
Database: Reactome, Enrichment Map gene sets
Identifier: R-RNO-77111.1
Note: members projected from human orthologs

Genes (8):
- Aacs (acetoacetyl-CoA synthetase)
- Acat1 (acetyl-CoA acetyltransferase 1)
- Acss3 (acyl-CoA synthetase short-chain family member 3)
- Bdh1 (3-hydroxybutyrate dehydrogenase 1)
- Bdh2 (3-hydroxybutyrate dehydrogenase 2)
- Hmgcl (3-hydroxy-3-methylglutaryl-CoA lyase)
- Hmgcll1 (3-hydroxy-3-methylglutaryl-CoA lyase like 1)
- Hmgcs2 (3-hydroxy-3-methylglutaryl-CoA synthase 2)
